Gene list: DNA-directed RNA polymerase III complex (GO:0005666)
Species: Caenorhabditis elegans
Database: WormEnrichr library Coexpression Predicted GO Cellular Component 2018
Set type: genes predicted for the term from their co-expression with genes already linked to it

Genes (70):
apc-11, arv-1, baf-1, bir-1, blos-4, bud-31, C08B6.8, cks-1, csc-1, csn-5, cyn-11, cyn-12, dib-1, dlc-1, dnj-23, dpy-30, elb-1, elof-1, emg-1, fndc-1, glb-26, hmg-5, hsb-1, kbp-2, kbp-3,
kbp-4, kbp-5, lin-37, lin-54, lsm-1, lsm-4, lsm-6, M106.7, mrg-1, pch-2, phip-1, pmlr-1, pot-1, rbx-1, repo-1, rnp-2, rnp-3, rpb-10, rpb-11, rpb-12, rpb-6, rpb-7, rpb-8, rsp-4, rsp-6,
sftb-6, ska-1, snr-1, snr-3, snr-4, snr-5, snr-6, snrp-3, snu-13, spcs-2, ssup-72, T01C3.2, taf-10, taf-13, ubl-5, utp-11, W09G3.8, Y48A6B.3, Y57E12AL.6, ZK795.3
